Relations of Homo sapiens LINC02899 in curated interaction databases, through Pathway Commons

LINC02899 interacts with VIRMA (BioGRID) [PMID 29507755].